Organism: Mus musculus
Source: miEAA, NPInter mature

microRNAs (2):
mmu-miR-6240, mmu-miR-690

microRNA set: Gm22988
